Organism: Mus musculus
Source: miEAA, miRPathDB GO Cellular component mature

microRNAs (1):
mmu-miR-2861

microRNA set: Z disc
